Organism: Homo sapiens
Source: Probes & Drugs

Targets (10):
- NPY1R (neuropeptide Y receptor Y1): biochemical pActivity 5.75
- BCHE (butyrylcholinesterase): biochemical pActivity 5.21
- ADRA2C (adrenoceptor alpha 2C): biochemical pActivity 5.4
- ADRA2A (adrenoceptor alpha 2A): biochemical pActivity 5.4
- ADRA2B (adrenoceptor alpha 2B): biochemical pActivity 5.4
- NPY5R (neuropeptide Y receptor Y5): biochemical pActivity 5.3
- ADRA1D (adrenoceptor alpha 1D): biochemical pActivity 5.4
- ADRA1B (adrenoceptor alpha 1B): biochemical pActivity 5.4
- ACHE (acetylcholinesterase (Yt blood group)): biochemical pActivity 5.14
- ADRA1A (adrenoceptor alpha 1A): biochemical pActivity 5.4

Compound: BENEXTRAMINE
